Organism: Homo sapiens
Source: Harmonizome dataset GeneRIF Biological Term Annotations
Set type: biological term
Association: gene-biological term associations from literature-supported statements describing functions of genes
Measurement: association by literature curation

Genes (68):
ADAM10, ADD1, APC2, ARL3, AURKB, AXIN2, BUB1, CBX3, CBX5, CC2D1A, CDCA5, CDH1, CDH23, CDK11A, CENPF, CEP68, CHTF18, CHTF8, COL17A1, DDX11, DSCC1, DSG2, DSG3, ESCO1, ESCO2,
ESPL1, FBXW7, FEN1, FN1, GSK3B, HASPIN, HDAC3, HDAC8, INCENP, ITGA5, ITGB1, JUNB, LRRC45, MCMBP, MYO7A, NAA50, NEK2, NIPBL, NSMCE2, PARD3, PCNA, PDS5A, PHB2, RB1, RBMX,
RFC1, RNF20, RP2, SF3B1, SGO1, SMC1A, SMC3, SMC5, SNW1, SRRM1, SSU72, STAG1, STAG2, STAG3, TIMELESS, TIPIN, TRIP10, USH1C

Gene list: cohesion
